Relations of Homo sapiens SLC46A1 in MSigDB transcription factor motif sets, through Pathway Commons

SLC46A1 has its expression controlled by GATA1; NRF1; SP1.